# ureteric bud morphogenesis

Organism: Rattus norvegicus
Source: Gene Ontology annotations
Aspect: biological process
Evidence codes: IEA electronic annotation; ISO sequence orthology; ISS sequence or structural similarity

The process in which the ureteric bud is generated and organized.

Genes annotated directly (6):
- Wnt11 (Wnt family member 11): involved in, IEA; ISO
- Pax8 (paired box 8): involved in, ISS; IEA; ISO
- Tacstd2 (tumor-associated calcium signal transducer 2): involved in, ISO
- Hey1 (hes-related family bHLH transcription factor with YRPW motif 1): involved in, ISO
- Hes1 (hes family bHLH transcription factor 1): involved in, IEA; ISO
- Pax2 (paired box 2): involved in, ISO

Further genes annotated to more specific terms (58):
- Sox9 (SRY-box transcription factor 9)
- Agt (angiotensinogen)
- Wnt4 (Wnt family member 4)
- Fgf8 (fibroblast growth factor 8)
- Gpc3 (glypican 3)
- Hnf1b (HNF1 homeobox B)
- Ptch1 (patched 1)
- Bcl2 (BCL2, apoptosis regulator)
- Gzf1 (GDNF-inducible zinc finger protein 1)
- Dspp (dentin sialophosphoprotein)
- Wt1 (WT1 transcription factor)
- Pbx1 (PBX homeobox 1)
- Nog (noggin)
- Lhx1 (LIM homeobox 1)
- Wnt9b (Wnt family member 9B)
- Hs3st3b1 (heparan sulfate-glucosamine 3-sulfotransferase 3B1)
- Eya1 (EYA transcriptional coactivator and phosphatase 1)
- Ctnnb1 (catenin beta 1)
- Six1 (SIX homeobox 1)
- Pspn (persephin)
- Dlg1 (discs large MAGUK scaffold protein 1)
- Smad4 (SMAD family member 4)
- Ilk (integrin-linked kinase)
- Bmp2 (bone morphogenetic protein 2)
- Gdnf (glial cell derived neurotrophic factor)
- Grem1 (gremlin 1, DAN family BMP antagonist)
- Tmem59l (transmembrane protein 59-like)
- Dchs2 (dachsous cadherin-related 2)
- Dchs1 (dachsous cadherin-related 1)
- Bmp4 (bone morphogenetic protein 4)
- Greb1l (GREB1 like retinoic acid receptor coactivator)
- Hs3st3a1 (heparan sulfate-glucosamine 3-sulfotransferase 3A1)
- Npnt (nephronectin)
- Fgf1 (fibroblast growth factor 1)
- Gata3 (GATA binding protein 3)
- Kif26b (kinesin family member 26B)
- Ctnnbip1 (catenin, beta-interacting protein 1)
- Lama5 (laminin subunit alpha 5)
- Cited1 (Cbp/p300 interacting transactivator with ED-rich tail 1)
- Timeless (timeless circadian regulator)
- Gli3 (GLI family zinc finger 3)
- Cd44 (CD44 molecule)
- Hoxa11 (homeobox A11)
- Lzts2 (leucine zipper tumor suppressor 2)
- Myc (MYC proto-oncogene, bHLH transcription factor)
- Hoxd11 (homeobox D11)
- Shh (sonic hedgehog signaling molecule)
- Foxd1 (forkhead box D1)
- Pgf (placental growth factor)
- Sall1 (spalt-like transcription factor 1)
- Fat4 (FAT atypical cadherin 4)
- Adamts16 (ADAM metallopeptidase with thrombospondin type 1 motif, 16)
- Fmn1 (formin 1)
- Fgf2 (fibroblast growth factor 2)
- Wnt6 (Wnt family member 6)
- Wnt1 (Wnt family member 1)
- Tcf21 (transcription factor 21)
- Hs2st1 (heparan sulfate 2-O-sulfotransferase 1)

Identifier: GO:0060675
Parent terms: is a mesonephric tubule morphogenesis; part of ureteric bud development
Child terms with annotated genes: branching involved in ureteric bud morphogenesis (52); ureteric bud formation (5); ureteric bud elongation (6)
